Staphylococcal Infections
Rattus norvegicus, Rat Genome Database disease ontology annotations

Infections with bacteria of the genus STAPHYLOCOCCUS.

Identifier: DOID:9008885
Synonyms: Staphylococcal Infection
Parent terms: is a Gram-Positive Bacterial Infections
Child terms with annotated genes: immunodeficiency 107 (1); Staphylococcal Pneumonia (15); Staphylococcal Skin Infections (6); Methicillin-Resistant Staphylococcus Aureus Infection (1)
Evidence codes: IDA direct assay; ISO sequence orthology

Genes annotated directly (15):
- Stat2 (signal transducer and activator of transcription 2): ameliorates, ISO PMID:30337919
- Ace (angiotensin I converting enzyme): ISO from CTD PMID:8186310
- Xrn1 (5'-3' exoribonuclease 1): susceptibility, ISO PMID:24847357
- Cftr (CF transmembrane conductance regulator): ISO PMID:28756021
- Tlr2 (toll-like receptor 2): ISO from CTD PMID:23661603
- Slc11a1 (solute carrier family 11 member 1): ISO PMID:28756021
- Cd163 (CD163 molecule): exacerbates, ISO PMID:32199911
- Slc6a14 (solute carrier family 6 member 14): ISO PMID:28756021
- Il2 (interleukin 2): ISO PMID:21603642
- Irak3 (interleukin-1 receptor-associated kinase 3): treatment, ISO PMID:28954388
- Csf3 (colony stimulating factor 3): ISO from CTD PMID:27737899
- Cd36 (CD36 molecule): ISO from CTD PMID:15690042
- Il4 (interleukin 4): susceptibility, ISO PMID:18422436
- Il10 (interleukin 10): treatment, IDA PMID:23993644
- Ltf (lactotransferrin): ISO PMID:10030017

Further genes annotated to more specific terms (18):
- Prkn (parkin RBR E3 ubiquitin protein ligase)
- Ptpn11 (protein tyrosine phosphatase, non-receptor type 11)
- Serpinf1 (serpin family F member 1)
- Ifnar1 (interferon alpha and beta receptor subunit 1)
- Srebf2 (sterol regulatory element binding transcription factor 2)
- Il1b (interleukin 1 beta)
- Cd86 (CD86 molecule)
- Akt1 (AKT serine/threonine kinase 1)
- Ripk3 (receptor-interacting serine-threonine kinase 3)
- Asip (agouti signaling protein)
- Il17a (interleukin 17A)
- Il33 (interleukin 33)
- Fn1 (fibronectin 1)
- Otulin (OTU deubiquitinase with linear linkage specificity)
- Sftpb (surfactant protein B)
- Il15 (interleukin 15)
- Il18 (interleukin 18)
- Nod2 (nucleotide-binding oligomerization domain containing 2)
